SERPINB8
Homo sapiens, miEAA, NPInter mature

microRNAs (13):
- hsa-miR-524-3p
- hsa-miR-4294
- hsa-miR-373-3p
- hsa-miR-487a-3p
- hsa-miR-3136-5p
- hsa-miR-542-3p
- hsa-miR-330-3p
- hsa-miR-216a-3p
- hsa-miR-520d-3p
- hsa-miR-2116-3p
- hsa-miR-1283
- hsa-miR-616-3p
- hsa-miR-4299
